Phenotype: embryonic dorsal pouch primordium
Species: Drosophila melanogaster
Database: FlyBase phenotype annotations (phenotypic class, or the anatomical structure affected)
Identifier: FBbt:00005509
Parent terms: is a primordium

Genes whose perturbation gives this phenotype (1):
- dpp (decapentaplegic): dpp<E87> PMID:11731450
